Nr1d1
Mus musculus, miEAA, TransmiR Transcription factors precursor

microRNAs (313):
mmu-let-7b, mmu-let-7c-2, mmu-let-7g, mmu-mir-101a, mmu-mir-101c, mmu-mir-103-1, mmu-mir-106b, mmu-mir-107, mmu-mir-1190, mmu-mir-1191b, mmu-mir-1192, mmu-mir-12180, mmu-mir-12184, mmu-mir-12185, mmu-mir-12186, mmu-mir-12188, mmu-mir-12191, mmu-mir-12192, mmu-mir-12193, mmu-mir-12196, mmu-mir-12197, mmu-mir-12198, mmu-mir-122, mmu-mir-12201, mmu-mir-1249,
mmu-mir-126a, mmu-mir-1291, mmu-mir-1306, mmu-mir-139, mmu-mir-145a, mmu-mir-146b, mmu-mir-148a, mmu-mir-148b, mmu-mir-15a, mmu-mir-16-1, mmu-mir-17, mmu-mir-1839, mmu-mir-1893, mmu-mir-18a, mmu-mir-1903, mmu-mir-192, mmu-mir-1927, mmu-mir-1929, mmu-mir-1930, mmu-mir-1938, mmu-mir-194-1, mmu-mir-194-2, mmu-mir-1943, mmu-mir-1945, mmu-mir-1946b,
mmu-mir-1948, mmu-mir-1949, mmu-mir-1956, mmu-mir-195a, mmu-mir-1967, mmu-mir-1968, mmu-mir-1970b, mmu-mir-1970c, mmu-mir-1981, mmu-mir-19a, mmu-mir-19b-1, mmu-mir-203, mmu-mir-203b, mmu-mir-20a, mmu-mir-211, mmu-mir-2139, mmu-mir-215, mmu-mir-22, mmu-mir-23b, mmu-mir-24-1, mmu-mir-25, mmu-mir-26b, mmu-mir-27b, mmu-mir-2861, mmu-mir-29b-2,
mmu-mir-29c, mmu-mir-301a, mmu-mir-3058, mmu-mir-3061, mmu-mir-3064, mmu-mir-3065, mmu-mir-3066, mmu-mir-3067, mmu-mir-3069, mmu-mir-3071, mmu-mir-3073a, mmu-mir-3073b, mmu-mir-3075, mmu-mir-3076, mmu-mir-3077, mmu-mir-3083b, mmu-mir-3084-1, mmu-mir-3084-2, mmu-mir-3089, mmu-mir-3091, mmu-mir-3094, mmu-mir-30d, mmu-mir-31, mmu-mir-3103, mmu-mir-3105,
mmu-mir-3109, mmu-mir-320, mmu-mir-324, mmu-mir-331, mmu-mir-338, mmu-mir-339, mmu-mir-340, mmu-mir-343, mmu-mir-3473d, mmu-mir-3473e, mmu-mir-3535, mmu-mir-3572, mmu-mir-3618, mmu-mir-365-2, mmu-mir-375, mmu-mir-3960, mmu-mir-3968, mmu-mir-455, mmu-mir-466i, mmu-mir-483, mmu-mir-491, mmu-mir-497a, mmu-mir-499, mmu-mir-5046, mmu-mir-5100,
mmu-mir-5104, mmu-mir-5112, mmu-mir-5113, mmu-mir-5121, mmu-mir-5122, mmu-mir-5123, mmu-mir-5124a, mmu-mir-5125, mmu-mir-5129, mmu-mir-5135, mmu-mir-5136, mmu-mir-5617, mmu-mir-5618, mmu-mir-5619, mmu-mir-5620, mmu-mir-5623, mmu-mir-5624, mmu-mir-5627, mmu-mir-6236, mmu-mir-6345, mmu-mir-6349, mmu-mir-6353, mmu-mir-6366, mmu-mir-6371, mmu-mir-6374,
mmu-mir-6387, mmu-mir-6392, mmu-mir-6394, mmu-mir-6397, mmu-mir-6415, mmu-mir-6418, mmu-mir-6539, mmu-mir-6540, mmu-mir-6541, mmu-mir-6546, mmu-mir-664, mmu-mir-6715, mmu-mir-6769b, mmu-mir-677, mmu-mir-681, mmu-mir-687, mmu-mir-688, mmu-mir-6897, mmu-mir-6900, mmu-mir-6902, mmu-mir-6904, mmu-mir-6905, mmu-mir-6907, mmu-mir-6908, mmu-mir-6910,
mmu-mir-6911, mmu-mir-6913, mmu-mir-6916, mmu-mir-6917, mmu-mir-6918, mmu-mir-692-1, mmu-mir-6921, mmu-mir-6922, mmu-mir-6925, mmu-mir-6926, mmu-mir-693, mmu-mir-6930, mmu-mir-6931, mmu-mir-6934, mmu-mir-6937, mmu-mir-6943, mmu-mir-6946, mmu-mir-6947, mmu-mir-695, mmu-mir-6950, mmu-mir-6951, mmu-mir-6952, mmu-mir-6954, mmu-mir-6956, mmu-mir-6962,
mmu-mir-6965, mmu-mir-6966, mmu-mir-6967-1, mmu-mir-6967-2, mmu-mir-6968, mmu-mir-697, mmu-mir-6972, mmu-mir-6975, mmu-mir-6977, mmu-mir-6978, mmu-mir-6979, mmu-mir-6980, mmu-mir-6981, mmu-mir-6982, mmu-mir-6984, mmu-mir-6986, mmu-mir-6987, mmu-mir-6990, mmu-mir-6993, mmu-mir-6995, mmu-mir-6996, mmu-mir-6997, mmu-mir-6999, mmu-mir-7001, mmu-mir-7002,
mmu-mir-7009, mmu-mir-701, mmu-mir-7011, mmu-mir-7015, mmu-mir-7016, mmu-mir-7019, mmu-mir-702, mmu-mir-7020, mmu-mir-7021, mmu-mir-7023, mmu-mir-7024, mmu-mir-7026, mmu-mir-7028, mmu-mir-7031, mmu-mir-7034, mmu-mir-7035, mmu-mir-7037, mmu-mir-7038, mmu-mir-7039, mmu-mir-704, mmu-mir-7041, mmu-mir-7042, mmu-mir-7043, mmu-mir-7047, mmu-mir-7048,
mmu-mir-7051, mmu-mir-7052, mmu-mir-7054, mmu-mir-7059, mmu-mir-7061, mmu-mir-7064, mmu-mir-7065, mmu-mir-7068, mmu-mir-7071, mmu-mir-7072, mmu-mir-7073, mmu-mir-7075, mmu-mir-7077, mmu-mir-7078, mmu-mir-708, mmu-mir-7081, mmu-mir-7082, mmu-mir-7085, mmu-mir-7088, mmu-mir-7089, mmu-mir-709, mmu-mir-7090, mmu-mir-7092, mmu-mir-7115, mmu-mir-7116,
mmu-mir-719, mmu-mir-7212, mmu-mir-7219, mmu-mir-7220, mmu-mir-7235, mmu-mir-7236, mmu-mir-7240, mmu-mir-744, mmu-mir-7650, mmu-mir-7652, mmu-mir-7655, mmu-mir-7658, mmu-mir-7661, mmu-mir-7662, mmu-mir-7664, mmu-mir-7665, mmu-mir-7669, mmu-mir-7671, mmu-mir-7674, mmu-mir-7676-2, mmu-mir-7677, mmu-mir-7678, mmu-mir-7684, mmu-mir-7687, mmu-mir-7a-1,
mmu-mir-802, mmu-mir-8094, mmu-mir-8096, mmu-mir-8098, mmu-mir-8099-1, mmu-mir-8101, mmu-mir-8107, mmu-mir-8112, mmu-mir-8115, mmu-mir-8120, mmu-mir-877, mmu-mir-92a-1, mmu-mir-93
